NUP214 (Homo sapiens): relations recorded in curated interaction databases

NUP214 interacts with ACOT13 (BioGRID) [PMID 22939629]; AIMP2 (BioGRID) [PMID 35546148]; APC (IntAct/BioGRID) [PMID 20936779]; AURKB (IntAct/BioGRID) [PMID 32707033]; BCR (IntAct/BioGRID) [PMID 32707033]; BIRC3 (BioGRID) [PMID 30948266]; BRCA1 (BioGRID) [PMID 26831064]; CAMK2A (IntAct/BioGRID) [PMID 32707033]; CAPZB (BioGRID) [PMID 35271311]; CCNF (BioGRID) [PMID 33729478, 36114006]; CDH1 (BioGRID) [PMID 25468996]; CDK9 (BioGRID) [PMID 26209609]; CFL1 (BioGRID) [PMID 26344197]; CFTR (IntAct) [PMID 36012204]; CHM (IntAct) [PMID 19615732]; CHORDC1 (BioGRID) [PMID 35271311]; CLEC11A (BioGRID) [PMID 26186194]; CLEC16A (BioGRID) [PMID 36538041]; CLEC4G (IntAct/BioGRID) [PMID 18230642, 18624398]; CLIP1 (BioGRID) [PMID 35271311]; CSRP1 (BioGRID) [PMID 26344197]; CTIF (BioGRID) [PMID 29395067]; CTNNB1 (BioGRID) [PMID 27684187]; CUL2 (IntAct/BioGRID) [PMID 21145461]; CUL3 (IntAct/BioGRID) [PMID 21145461, 35563538].
NUP214 interacts with CUL4B (BioGRID) [PMID 28225217]; CUL7 (BioGRID) [PMID 24711643]; CYLD (BioGRID) [PMID 31762063]; DDX19A (IntAct/BioGRID) [PMID 26186194, 28514442, 33961781]; DDX19B (IntAct/DIP/BioGRID/HPRD) [PMID 10428971, 19208808, 19219046, 29395067]; DICER1 (IntAct) [PMID 21858095]; DNAJC9 (BioGRID) [PMID 35271311]; DVL2 (BioGRID) [PMID 34299191]; DYNC1LI1 (BioGRID) [PMID 26344197]; DYRK1A (IntAct/BioGRID) [PMID 26949739]; E2F4 (BioGRID) [PMID 35253629]; EEF1A1 (BioGRID) [PMID 22939629]; EMILIN1 (IntAct/BioGRID) [PMID 28514442, 33961781]; EMSY (BioGRID) [PMID 26841866]; ESR2 (BioGRID) [PMID 29509190]; ETV6 (IntAct/BioGRID) [PMID 35140242]; EZH2 (BioGRID) [PMID 27634302]; FARP1 (IntAct/BioGRID) [PMID 32203420]; FBXO6 (BioGRID) [PMID 22268729]; FXR2 (IntAct/BioGRID) [PMID 28514442, 33961781]; G3BP1 (IntAct/BioGRID) [PMID 19615732, 34901782]; G3BP2 (IntAct/BioGRID) [PMID 19615732, 26186194, 28514442, 33961781]; GABARAPL1 (IntAct) [PMID 20562859]; GLE1 (BioGRID) [PMID 29395067]; H4C1 (BioGRID) [PMID 30804502].
NUP214 interacts with H4C11 (BioGRID) [PMID 30804502]; H4C12 (BioGRID) [PMID 30804502]; H4C13 (BioGRID) [PMID 30804502]; H4C14 (BioGRID) [PMID 30804502]; H4C15 (BioGRID) [PMID 30804502]; H4C16 (BioGRID) [PMID 30804502]; H4C2 (BioGRID) [PMID 30804502]; H4C3 (BioGRID) [PMID 30804502]; H4C4 (BioGRID) [PMID 30804502]; H4C5 (BioGRID) [PMID 30804502]; H4C6 (BioGRID) [PMID 30804502]; H4C8 (BioGRID) [PMID 30804502]; H4C9 (BioGRID) [PMID 30804502]; HAPSTR1 (BioGRID) [PMID 33660365]; HDAC1 (BioGRID) [PMID 34709266]; HDAC4 (BioGRID) [PMID 16356933, 31040226]; HDAC5 (BioGRID) [PMID 16356933]; HDAC9 (BioGRID) [PMID 16356933]; HMGB1 (IntAct/BioGRID) [PMID 32203420]; HSPA1A (BioGRID) [PMID 32687490]; HSPA1B (BioGRID) [PMID 32687490]; HSPA1L (BioGRID) [PMID 22939629]; HSPA7 (BioGRID) [PMID 32687490]; IFI16 (BioGRID) [PMID 25693804]; IGHG1 (IntAct) [PMID 15174051].
NUP214 interacts with IMMP1L (IntAct/BioGRID) [PMID 31617661]; IMMP2L (IntAct/BioGRID) [PMID 31617661]; IPO5 (BioGRID/HPRD) [PMID 9114010]; ITGA4 (BioGRID) [PMID 22623428]; ITSN1 (IntAct/BioGRID) [PMID 32203420]; KCMF1 (BioGRID) [PMID 25582440]; KDM1A (BioGRID) [PMID 34709266]; KPNB1 (IntAct/BioGRID) [PMID 26496610, 35271311]; LATS2 (IntAct/BioGRID) [PMID 32707033]; LMBR1L (BioGRID) [PMID 31073040]; LMNA (BioGRID) [PMID 22412018]; MAP1LC3A (IntAct) [PMID 20562859]; MAPRE1 (BioGRID) [PMID 35271311]; MKNK1 (IntAct/BioGRID) [PMID 32707033]; MYC (BioGRID) [PMID 29467282]; NAA40 (BioGRID) [PMID 33916271]; NDEL1 (IntAct) [PMID 31413325]; NDUFA7 (BioGRID) [PMID 22939629]; NEDD9 (IntAct) [PMID 20360068]; NEK7 (IntAct/BioGRID) [PMID 32707033]; NR2C2 (BioGRID) [PMID 30463901]; NTRK1 (BioGRID) [PMID 25921289]; NUMA1 (BioGRID) [PMID 35271311]; NUP107 (IntAct/BioGRID/HPRD) [PMID 9166401, 24927568, 26496610]; NUP153 (IntAct/BioGRID) [PMID 26496610].
NUP214 interacts with NUP155 (BioGRID) [PMID 34079125]; NUP188 (BioGRID) [PMID 35271311]; NUP35 (BioGRID) [PMID 24927568, 32344865]; NUP42 (BioGRID) [PMID 10228171]; NUP43 (BioGRID) [PMID 26912792]; NUP58 (IntAct/BioGRID) [PMID 26496610]; NUP62 (BioGRID) [PMID 16730000, 26344197, 33961781, 35271311]; NUP85 (BioGRID) [PMID 24927568]; NUP88 (IntAct/BioGRID/HPRD) [PMID 9488438, 15239126, 26344197, 28514442, 30021884, 33961781 and 1 more]; NUP93 (BioGRID) [PMID 35271311]; NUP98 (BioGRID) [PMID 35271311]; NUPR1 (BioGRID) [PMID 32780723]; NUTF2 (BioGRID) [PMID 35271311]; NXF1 (IntAct/BioGRID/HPRD) [PMID 10228171, 10668806, 11073998, 11551912, 18596238, 20123736 and 3 more]; NXF2 (IntAct/BioGRID/HPRD) [PMID 11073998, 28514442, 33961781]; NXF2B (IntAct/BioGRID/HPRD) [PMID 11073998, 28514442, 33961781]; NXT2 (BioGRID) [PMID 33961781]; OBSL1 (BioGRID) [PMID 24711643]; OGT (BioGRID) [PMID 35271311]; PHF21A (BioGRID) [PMID 34709266]; PHLPP1 (BioGRID) [PMID 33397691]; PLEKHA4 (BioGRID) [PMID 31091453]; PLEKHG6 (IntAct/BioGRID) [PMID 32203420]; PNPT1 (BioGRID) [PMID 22939629]; PPP1R21 (BioGRID) [PMID 35831314].
NUP214 interacts with PRKN (BioGRID) [PMID 35256949, 35509820]; PTPDC1 (BioGRID) [PMID 28675297]; RAE1 (BioGRID) [PMID 19615732, 26186194, 35271311]; RAN (IntAct/BioGRID) [PMID 28514442, 33961781, 35271311]; RANBP1 (BioGRID) [PMID 35271311]; RANBP2 (BioGRID) [PMID 7603572, 35271311]; RHBDD1 (BioGRID) [PMID 31177093]; RHBDF2 (BioGRID) [PMID 31177093]; RICTOR (BioGRID) [PMID 35973513]; RNF113A (BioGRID) [PMID 35819319]; RNF31 (BioGRID) [PMID 27545878]; RPL19 (BioGRID) [PMID 22939629]; RPS6KL1 (IntAct/BioGRID) [PMID 32707033]; S100A6 (BioGRID) [PMID 22939629]; SEH1L (IntAct/BioGRID) [PMID 26496610]; SERPINB2 (IntAct/BioGRID) [PMID 28514442]; SIRT6 (BioGRID) [PMID 34244565]; SIRT7 (BioGRID) [PMID 22586326]; SLFN11 (BioGRID) [PMID 33536335]; SMAD1 (BioGRID) [PMID 17289590]; SMAD2 (BioGRID/HPRD) [PMID 12191473, 12917407]; SMAD3 (BIND/BioGRID/HPRD) [PMID 12917407]; SMAD4 (BioGRID/HPRD) [PMID 12917407]; SMC5 (IntAct) [PMID 36373674]; SNCA (BioGRID) [PMID 36634849].
NUP214 interacts with SOX2 (IntAct/BioGRID) [PMID 23667531]; STIP1 (BioGRID) [PMID 33239621]; STRIP1 (BioGRID) [PMID 22939629]; SUMO2 (BioGRID) [PMID 32786267]; SUZ12 (BioGRID) [PMID 27634302]; SWSAP1 (IntAct) [PMID 31665741]; SYK (IntAct/BioGRID) [PMID 32707033]; SYNE3 (BioGRID) [PMID 34079125]; TAX1BP1 (BioGRID) [PMID 33545068]; TEC (IntAct/BioGRID) [PMID 32707033]; TIPARP (BioGRID) [PMID 35439318]; TNPO1 (HPRD) [PMID 9144189]; TOP3B (BioGRID) [PMID 35748872]; TRIM28 (BioGRID) [PMID 26344197]; TRIM67 (BioGRID) [PMID 36215168]; TSG101 (IntAct/BioGRID) [PMID 35044719]; TUBB4B (BioGRID) [PMID 35271311]; TXNDC9 (BioGRID) [PMID 26344197]; UBE2I (IntAct/BioGRID) [PMID 26496610]; UHMK1 (IntAct/BioGRID) [PMID 32707033]; USP53 (BioGRID) [PMID 35654790]; VCAM1 (IntAct) [PMID 22623428]; VCP (BioGRID) [PMID 29540532]; VIRMA (BioGRID) [PMID 29507755]; VPS4B (BioGRID) [PMID 22939629].
NUP214 interacts with XPO1 (BioGRID/HPRD) [PMID 11425870, 11551912, 15239126, 27613868, 35271311]; XPO5 (BioGRID/HPRD) [PMID 11777942]; XPOT (HPRD) [PMID 12138183]; ZFP36 (BioGRID/HPRD) [PMID 14766228]; ZRANB1 (BioGRID) [PMID 35944360].
NUP214 is in a complex with AAAS (IntAct) [PMID 12791264, 14681455, 23090414, 24315095, 26416747, 27016207 and 3 more]; AHCTF1 (IntAct) [PMID 12791264, 14681455, 23090414, 24315095, 26416747, 27016207 and 3 more]; GLE1 (IntAct) [PMID 12791264, 14681455, 23090414, 24315095, 26416747, 27016207 and 3 more]; NDC1 (IntAct) [PMID 12791264, 14681455, 23090414, 24315095, 26416747, 27016207 and 3 more]; NUP107 (IntAct) [PMID 12791264, 14681455, 23090414, 24315095, 26416747, 27016207 and 3 more]; NUP133 (IntAct) [PMID 12791264, 14681455, 23090414, 24315095, 26416747, 27016207 and 3 more]; NUP153 (IntAct) [PMID 12791264, 14681455, 23090414, 24315095, 26416747, 27016207 and 3 more]; NUP155 (IntAct) [PMID 12791264, 14681455, 23090414, 24315095, 26416747, 27016207 and 3 more]; NUP160 (IntAct) [PMID 12791264, 14681455, 23090414, 24315095, 26416747, 27016207 and 3 more]; NUP188 (IntAct) [PMID 12791264, 14681455, 23090414, 24315095, 26416747, 27016207 and 3 more]; NUP205 (IntAct) [PMID 12791264, 14681455, 23090414, 24315095, 26416747, 27016207 and 3 more]; NUP210 (IntAct) [PMID 12791264, 14681455, 23090414, 24315095, 26416747, 27016207 and 3 more]; NUP35 (IntAct) [PMID 12791264, 14681455, 23090414, 24315095, 26416747, 27016207 and 3 more]; NUP37 (IntAct) [PMID 12791264, 14681455, 23090414, 24315095, 26416747, 27016207 and 3 more]; NUP42 (IntAct) [PMID 12791264, 14681455, 23090414, 24315095, 26416747, 27016207 and 3 more]; NUP43 (IntAct) [PMID 12791264, 14681455, 23090414, 24315095, 26416747, 27016207 and 3 more]; NUP50 (IntAct) [PMID 12791264, 14681455, 23090414, 24315095, 26416747, 27016207 and 3 more]; NUP54 (IntAct) [PMID 12791264, 14681455, 23090414, 24315095, 26416747, 27016207 and 3 more]; NUP58 (IntAct) [PMID 12791264, 14681455, 23090414, 24315095, 26416747, 27016207 and 3 more]; NUP62 (IntAct) [PMID 12791264, 14681455, 23090414, 24315095, 26416747, 27016207 and 3 more]; NUP85 (IntAct) [PMID 12791264, 14681455, 23090414, 24315095, 26416747, 27016207 and 3 more]; NUP88 (IntAct) [PMID 12791264, 14681455, 23090414, 24315095, 26416747, 27016207 and 3 more]; NUP93 (IntAct) [PMID 12791264, 14681455, 23090414, 24315095, 26416747, 27016207 and 3 more]; POM121 (IntAct) [PMID 12791264, 14681455, 23090414, 24315095, 26416747, 27016207 and 3 more]; RAE1 (IntAct) [PMID 12791264, 14681455, 23090414, 24315095, 26416747, 27016207 and 3 more].
NUP214 is in a complex with RANBP2 (IntAct) [PMID 12791264, 14681455, 23090414, 24315095, 26416747, 27016207 and 3 more]; SEC13 (IntAct) [PMID 12791264, 14681455, 23090414, 24315095, 26416747, 27016207 and 3 more]; SEH1L (IntAct) [PMID 12791264, 14681455, 23090414, 24315095, 26416747, 27016207 and 3 more]; TPR (IntAct) [PMID 12791264, 14681455, 23090414, 24315095, 26416747, 27016207 and 3 more].